Organism: Homo sapiens
Source: Probes & Drugs

Targets (16):
- GABRA2 (gamma-aminobutyric acid type A receptor subunit alpha2): biochemical pActivity 6.67
- GABRB1 (gamma-aminobutyric acid type A receptor subunit beta1): biochemical pActivity 7.37
- GABRQ (gamma-aminobutyric acid type A receptor subunit theta): biochemical pActivity 7.37
- GABRD (gamma-aminobutyric acid type A receptor subunit delta): biochemical pActivity 7.37
- GABRE (gamma-aminobutyric acid type A receptor subunit epsilon): biochemical pActivity 7.37
- GABRA6 (gamma-aminobutyric acid type A receptor subunit alpha6): biochemical pActivity 7.37
- GABRG2 (gamma-aminobutyric acid type A receptor subunit gamma2): biochemical pActivity 6.67
- GABRB2 (gamma-aminobutyric acid type A receptor subunit beta2): biochemical pActivity 7.37
- GABRA3 (gamma-aminobutyric acid type A receptor subunit alpha3): biochemical pActivity 7.37
- GABRB3 (gamma-aminobutyric acid type A receptor subunit beta3): biochemical pActivity 6.67
- GABRG1 (gamma-aminobutyric acid type A receptor subunit gamma1): biochemical pActivity 7.37
- GABRG3 (gamma-aminobutyric acid type A receptor subunit gamma3): biochemical pActivity 7.37
- GABRA5 (gamma-aminobutyric acid type A receptor subunit alpha5): biochemical pActivity 7.37
- GABRA1 (gamma-aminobutyric acid type A receptor subunit alpha1): biochemical pActivity 7.61
- GABRA4 (gamma-aminobutyric acid type A receptor subunit alpha4): biochemical pActivity 7.37
- GABRP (gamma-aminobutyric acid type A receptor subunit pi): biochemical pActivity 7.37

Compound: PD182255
